Organism: Homo sapiens
Source: miEAA, miRPathDB Reactome mature

microRNAs (6):
hsa-miR-146a-3p, hsa-miR-6886-3p, hsa-miR-6822-3p, hsa-miR-3171, hsa-miR-938, hsa-miR-6735-3p

microRNA set: Platelet calcium homeostasis
